# cholesterol 24-hydroxylase activity (GO:0033781)

Organism: Homo sapiens
Source: miEAA, GO Annotations indirect mature

microRNAs (6):
- hsa-miR-7160-3p
- hsa-miR-671-5p
- hsa-miR-4786-3p
- hsa-miR-6079
- hsa-miR-6828-5p
- hsa-miR-6858-3p
